Set: PMC2861144__F1
Species: Homo sapiens
Database: Harmonizome dataset PFOCR Pathway Figure Associations 2024
Description: Novel targets for the treatment of autosomal dominant polycystic kidney disease (Pathway Figure Optical Character Recognition, )
Study: PMC2861144
Link: https://pfocr.wikipathways.org/figures/PMC2861144__F1.html
Set type: pathway
Association: protein-pathway associations extracted from figures in published literature
Measurement: association by literature curation

Genes (11):
- ACE (angiotensin I converting enzyme)
- CFTR (CF transmembrane conductance regulator)
- EGF (epidermal growth factor)
- IGF1 (insulin like growth factor 1)
- JUN (Jun proto-oncogene, AP-1 transcription factor subunit)
- MTOR (mechanistic target of rapamycin kinase)
- MYC (MYC proto-oncogene, bHLH transcription factor)
- RHEB (Ras homolog, mTORC1 binding)
- SRC (SRC proto-oncogene, non-receptor tyrosine kinase)
- TSC1 (TSC complex subunit 1)
- TSC2 (TSC complex subunit 2)
